Organism: Danio rerio
Source: Gene Ontology annotations
Aspect: biological process
Evidence codes: ISS sequence or structural similarity

Genes annotated directly (1):
- clp1 (cleavage factor polyribonucleotide kinase subunit 1): involved in, ISS

Further genes annotated to more specific terms (15):
agtpbp1, atg4da, coq8b, snx14, rbm7, cfdp1, hgfa, prdm13, med17, reln, lhx1a, stub1, atxn7, med29, atoh1c

GO term: cerebellar cortex development
The process whose specific outcome is the progression of the cerebellar cortex over time, from its formation to the mature structure. The cerebellar cortex is a thin mantle of gray matter that covers the surface of each cerebral hemisphere. It has a characteristic morphology with convolutions (gyri) and crevices (sulci) that have specific functions. Six layers of nerve cells and the nerve pathways that connect them comprise the cerebellar cortex. Together, these regions are responsible for the processes of conscious thought, perception, emotion and memory as well as advanced motor function.
Identifier: GO:0021695
Parent terms: is a animal gross anatomical part developmental process; part of cerebellum development
Child terms with annotated genes: cerebellar Purkinje cell layer development (12); cerebellar granular layer development (4); cerebellar cortex morphogenesis (12)
